# Neural stem cell, Heart

Organism: Mus musculus
Source: CellMarker 2.0
Tissue: Heart
Condition: normal

Marker genes (1):
- Nes (nestin): experiment (PMID 32686664)

Cell Ontology: CL:0000047
Papers: An OTX2-PAX3 signaling axis regulates Group 3 medulloblastoma cell fate. Nature communications 2020 (PMID 32686664)
